DDX42 (Homo sapiens): relations recorded in MSigDB transcription factor motif sets

DDX42 has its expression controlled by CEBPD; E2F1; ELK1; LEF1; MEIS1; NRF1; SP1.